Organism: Homo sapiens
Source: Probes & Drugs

Targets (13):
- AMPC: biochemical pActivity 4.5
- CLK4 (CDC like kinase 4): biochemical pActivity 5.8
- CYP1A2 (cytochrome P450 family 1 subfamily A member 2): biochemical pActivity 6.5
- CYP2C19 (cytochrome P450 family 2 subfamily C member 19): biochemical pActivity 5.3
- CYP2C9 (cytochrome P450 family 2 subfamily C member 9): biochemical pActivity 6.0
- CYP2D6 (cytochrome P450 family 2 subfamily D member 6 (gene/pseudogene)): biochemical pActivity 5.2
- CYP3A4 (cytochrome P450 family 3 subfamily A member 4): biochemical pActivity 5.7
- FFP: biochemical pActivity 4.1
- KDM4E (lysine demethylase 4E): biochemical pActivity 4.45
- LEF: biochemical pActivity 5.0
- POLB (DNA polymerase beta): biochemical pActivity 4.4
- TGR: biochemical pActivity 4.4
- TSHR (thyroid stimulating hormone receptor): biochemical pActivity 4.5

Compound: PDE5-IN-9
